Organism: Homo sapiens
Source: Harmonizome dataset Pathway Commons Protein-Protein Interactions
Set type: interacting protein
Association: protein-protein associations from low-throughput or high-throughput protein-protein interaction data
Measurement: association by data aggregation

Genes (12):
- ACR (acrosin)
- ENGASE (endo-beta-N-acetylglucosaminidase)
- FURIN (furin, paired basic amino acid cleaving enzyme)
- HECW2 (HECT, C2 and WW domain containing E3 ubiquitin protein ligase 2)
- MICALL1 (MICAL like 1)
- MRPS16 (mitochondrial ribosomal protein S16)
- NRF1 (nuclear respiratory factor 1)
- OR2L13 (olfactory receptor family 2 subfamily L member 13)
- PCDH17 (protocadherin 17)
- SPACA3 (sperm acrosome associated 3)
- UBAP2L (ubiquitin associated protein 2 like)
- UBC (ubiquitin C)

Set: ZP3
zona pellucida glycoprotein 3 (sperm receptor). The zona pellucida is an extracellular matrix that surrounds the oocyte and early embryo. It is composed primarily of three or four glycoproteins with various functions during fertilization and preimplantation development. The protein encoded by this gene is a structural component of the zona pellucida and functions in primary binding and induction of the sperm acrosome reaction. The nascent protein contains a N-terminal signal peptide sequence, a conserved ZP domain, a C-terminal consensus furin cleavage site, and a transmembrane domain. It is hypothesized that furin cleavage results in release of the mature protein from the plasma membrane for subsequent incorporation into the zona pellucida matrix. However, the requirement for furin cleavage in this process remains controversial based on mouse studies. A variation in the last exon of this gene has previously served as the basis for an additional ZP3 locus; however, sequence and literature review reveals that there is only one full-length ZP3 locus in the human genome. Another locus encoding a bipartite transcript designated POMZP3 contains a duplication of the last four exons of ZP3, including the above described variation, and maps closely to this gene. [provided by RefSeq, Jul 2008] (NCBI Entrez Gene Database, 7784)
Link: http://www.ncbi.nlm.nih.gov/gene/7784
